Gene list: SNU-16
Species: Homo sapiens
Database: Harmonizome dataset Klijn et al., Nat. Biotechnol., 2015 Cell Line Gene Expression Profiles
Set type: cell line
Association: gene-cell line associations by differential expression of gene across cell lines
Measurement: gene expression by RNA-seq

High expression (814):
PDHX, CHST5, APIP, WDR11, FCGBP, TRAF6, COMMD9, LGALS4, ANP32AP1, PRR5L, ACSS2, MVD, LRATD2, PRXL2B, HEATR3, RCC1, GATM, TMEM52, IFTAP, GAN, MIR4720, DHRS4L2, TFAP2E, DHRS4L1, CD44,
REP15, MMEL1, SMAGP, CDKL1, ATP9B, CYP51A1, MIR1204, SORD, C1orf174, ERG28, CA9, DFFB, FAM81A, HSPB6, LRPPRC, VIL1, SNRNP40, NAE1, SRI, HPDL, CYP51A1-AS1, AGMAT, TMEM97, HMGCS1, PIGH,
SC5D, PVT1, PUS7, BZW2, FAM47E, ZCCHC14, IMPDH1, CCDC181, SPATA33, TMEM54, TTLL12, ACAT2, SDHAF3, LDLRAD3, NPC1L1, HYAL1, AKAP7, ANO7, SNORD86, EIF5, TSPAN3, POLR3B, NDC1, MLXIP, FBXL22,
UTP4, INSIG1, PGAM5, HSD11B2, DHODH, AKR7L, GPD1L, FARSB, CMTM4, DDX28, EIF3B, FDFT1, ESRP2, DUS2, MCCD1, NOB1, TMEM231, DHRS4-AS1, RNASE4, ZNF398, FHAD1, VPS9D1-AS1, FOXD2, NIP7, AMN,
SF3B3, ANP32CP, WWP2, HDAC1, SSU72, KARS1, SNORD37, RAG1, NOM1, TMEM238, EBP, DDX18, RPP38-DT, WDR12, NOSTRIN, DNAJC2, GMEB1, KIF9, GUCY2C, CNOT11, SOWAHC, MVK, VAC14-AS1, PNP, MRPS35,
ELMO3, HMGCR, CARM1, RPIA, HSD17B7, SLC9A1, DNPEP, L2HGDH, KLF4, TRPM4, TTC27, SGK2, TANGO6, VAC14, MRTO4, PPIL6, LOC401010, FRK, ACTL10, SLC10A5, ANG, MRPL20, SAMD13, ENTPD5, LSS,
SLC35G1, KDM7A-DT, BRI3BP, AFG2B, UBIAD1, ANAPC1, SH3BGRL2, LTK, ATAD3A, SLC41A2, HMGN2P46, ARL9, LOC100505549, BEND3, HDHD3, CGREF1, PHACTR4, ICA1, INO80, FMO5, GMDS, ACLY, KCNQ4, EXOC3L1, NOC2L,
MAP3K5, CASP6, METTL8, GPR157, MAFG-AS1, IMPA2, FLVCR1, PAPOLA, KCNJ14, FRMD3, CILK1, SRRM1, LARP4B, PKDREJ, RINL, MYC, AACS, TLN2, TFR2, CALML4, UBE4B, TUBGCP4, FZD5, RPP25, PHAF1,
NSDHL, IFT54, ACACA, DHCR7, DMXL2, ATP8B1, CLDN12, SLC25A1, CTRL, CNNM4, LOC100507487, WDR43, GNPNAT1, MTHFD1, CTU2, TDP2, CNBD2, DGAT2, FBL, TAS1R3, ARHGEF10L, DHX9, RALA, ARHGAP32, PITHD1,
CDIN1, AUNIP, EPHB4, PHF14, JOSD1, TTC38, PPP1R8, AKAP1, SNORD4B, SUPT16H, BRCC3, MIR3658, METTL2B, PTGES3, SLC25A33, NOL10, REC8, CCNI2, MDN1, FA2H, MMAA, DDI2, MRPS17, IL13RA1, E2F4,
LZIC, FUT4, STARD7, SBNO1, PCYT2, PHETA1, DNAAF4, LOC100129518, ACER2, MDH2, MAOA, ELOVL6, LRIG3, CAPN5, VPS4A, EYA3, RBM28, HIRA, ALKBH2, SACK1E, ASL, SIDT1, GPHN, ARID3C, EI24,
PTMA, ETFA, LRFN4, ZMYND12, TMEM168, NADK2, NFATC3, EIF3J, MAP3K21, PAXIP1, LIPE, SQLE, MTFMT, NUP205, DDX19A, AKR7A3, WDR59, SLC68A1, DIAPH2, LOC100507546, NAT10, HDHD5, GTF2IRD2P1, MTCH2, TCEA3,
RPP38, XYLB, MAPKAPK5, MCAT, SMPDL3A, LOC100506985, LOC643387, TASP1, HAUS2, FBXO34, POLR1A, TARBP1, DHRS4, C9orf152, OXCT1, HSPD1, POLE2, LONP2, APPL2, NUCLEOLIN, FAHD2B, LOC646999, ZNF664-FAM101A, MBOAT1, PES1,
YWHAH, CS, GATAD2A, OTULINL, PER2, GPD2, RALGAPA1, USP3, OVGP1, AP2B1, DNAJC11, IDI1, SLC25A24, CEP83, SLC18B1, TBC1D8B, PEX7, UTP15, CNOT1, FUT2, PUS1, DDC, OVOL3, GAREM1, SYDE2,
RCAN3, PNPT1, RSPH1, RAPGEFL1, PBDC1, FBXO6, M1AP, ANGEL1, SYPL1, SPEN, CRCP, FAF1, DNAJC16, AIRIM, POP1, POM121, TMEM14A, STPG4, EIF3I, GPD1, ACSL1, EGLN3, GCN1, MYO5C, SMPD2,
CNNM3, KIAA0319, YRDC, EIF5B, AP1G1, TST, PRELID2, KLF16, PNRC2, MGC27345, VPS13D, PSMB2, SIAH1, SH2D2A, RPGR, YAE1, FDXACB1, ISG20L2, PSMG3, TCP1, RNF126, FASN, HEATR1, DLAT, TMED6,
RAPGEF5, ERN2, METAP1, POC1B-GALNT4, RCOR2, ZCCHC2, CRYBG1, CEBPA, SREBF2, AGFG2, WDR3, GPAT2, RPL22, TMEM253, USP2-AS1, MGST3, SEH1L, SF3A3, R3HDM1, EEIG2, AK7, ARMC10, COG8, CAMKMT, DKC1,
RPS6KA3, DNAAF5, SERBP1, RASL11A, SLC19A2, MTIF2, OGFRP1, NOP56, TMEM62, NHSL1, SSBP1, KDM7A, NOL9, RAD51, GALNT4, POC1B, CPNE7, LBR, HYKK, TCF20, TNFRSF11A, DLL4, TYW1B, ODC1, MXD1,
ALDOC, SPIRE2, CIMAP2, TRIM65, THAP11, FCSK, HPCA, ANAPC5, MYO6, PDXDC2P, WASF2, CLMN, SLC37A1, VRK1, PIK3C2B, APOL4, SAMD1, FARP2, SLC37A3, SLC11A1, VPS50, GGCT, RANBP2, SELENOI, FAM185A,
FAHD2CP, DBF4, TSLIG3B, PRKX, NABP2, VPS9D1, NUBPL, FXYD3, CDCA8, LONRF3, GINS1, TMEM170A, ZNF57, GRIN1, PA2G4, PROCR, C2orf69, VPS35, TENT4B, C2orf72, ELAPOR1, NANP, TBL2, TMEM45B, CORO2A,
SRSF4, LPIN1, EBNA1BP2, NBPF1, MUC6, PIGF, TTLL5, RRP9, PDP2, ZNF239, PUSL1, ARHGEF16, CYP2S1, PHLPP2, CDHR5, PLP2, NLN, POLR1C, DPH2, SLC35C1, LAD1, IDH1, SMARCD2, LENG9, TRIM54,
NPHP4, FRRS1, NUDT8, GLB1L2, HNF1A, PDK3, PAK1IP1, DBNDD2, LINC03040, IDI2-AS1, CAMSAP3, TRAPPC2L, GFPT1, SUPV3L1, MYO1D, RIOX1, PLEKHH1, LGALS3, APTR, RNF19B, VCF2, MIR3653, TRIM44, MCU, LOC100287290,
MRPL4, SLC25A19, MRPL30, GRIN2D, CDC42, CCNP, SNORA59A, SLC44A1, PLS1, RPUSD2, NAA25, TGS1, GNB2, SCARB1, LOC100506248, SPG21, UQCRHL, ELOVL1, RFX2, GSTA4, TMEM266, ARFGEF3, SYS1-DBNDD2, TPRG1L, LOC730081,
PNKD, LOC100287042, DNM2, KIAA2013, AMMECR1, POLR1G, PRMT5, IDH3A, KDM1A, SNORD125, SIRAL1, WEE2-AS1, EXPH5, IGSF9, CYB5A, BLMH, RNF157, GPR35, RCC2, PRMT5-AS1, DAPK2, LOC100507577, RABL6, AQR, KHK,
KIF16B, DDN, CES3, SMG1P2, MAP7, EXOSC6, CFD, NSUN2, C22orf15, MEX3D, TRIB3, MYO5B, PPIH, STYX, GLYCTK, LOC100506730, ORC5, MRPS15, ABCD3, ACY1, RALGAPA2, SLC43A1, LOC100652894, BPNT1, DOCK6,
MARS2, KLF3-AS1, SLC6A8, SNX7, DNAAF2, RNF157-AS1, FAM241A, PRKAR2A, CEP85, MRPS33, TRIM7, SLC7A6, SMIM12, GTPBP10, FRAT2, RAB27A, TICRR, IL17RE, PLCH1, GNL2, RDH12, ADCY4, KRTCAP3, H4C5, MMP15,
EXOSC10, PPP1CC, CDIPTOSP, MDS2, DTX4, SNORC, MTOR, GIT1, MINDY4, DDX19B, STEAP1, POLR1B, SSH2, MAPK3, NUTF2, GALNT11, PRR19, PLCB3, USP3-AS1, NKPD1, ZSCAN31, SLC35A3, TM9SF3, MSMO1, MAPKAPK5-AS1,
UBTF, LOC100630918, ACTR3B, CLUL1, MX2, NT5C3A, CSTPP1, YTHDF2, PPIE, TSLIG3C, SLC27A5, SPAG17, LRRC59, CEP104, INTS8, ORC2, CCNB3, CENPS, TBX6, FAM162A, SNORD12C, REPS2, SRM, NIFK, GNL3L,
USP15, SGPP2, ZNF30, PSME3, POU2F1, TIMM44, ABHD17C, PTPN18, USP37, INMT-MINDY4, ASB13, DLG3, E2F2, HES6, H3P6, USP24, ASAH2B, SLC25A43, FBXO4, SLC26A5, PIWIL4, RAD51L3-RFFL, CAD, LINC01003, UCHL5,
PBX4, TXNL4B, MED18, PRR14L, LRP11, MOCOS, ARMCX5, THOP1, SNORD68, YWHAZ, SNORD46, MZT2A, RFFL, ZFAND4, RAN, KALRN, GTF2IRD1, ITPKA, PA2G4P4, RBM17, ZMPSTE24, ZDHHC1, FOXD2-AS1, POFUT3, RIOK1,
ABHD14A-ACY1, PCBD1, CEP170B, PLEK2, BCL2L15, CHP1, DBI, FGFBP3, ATP5MC1, PRR15L, NUP85, TAPT1-AS1, UGDH, MCM9, FAM174B, SYNCRIP, ZNF670-ZNF695, CHAC2, LOC642423, SLIRP, NOL4L, GNL3, PSMA3, MICOS10-NBL1, IMP4,
ENO1, HEATR4, SELENON, AGPAT5, RELCH, MGC15705, NRG4, RPS29, GPI, MIPEP, SETD3, KDELR2, SRD5A3, URB2, SNORD18B, NEK4, DDAH1, STARD10, SELENOP, RASAL1, PDSS1, COXFA4L3, SMIM45, RBM3, THOC2,
CARMIL1, ANKS6, ACOT11, NUP155, NOP10, PNO1, DTD1, ARHGAP5-AS1, RAB27B, PAXIP1-DT, CHEK2, BRIX1, LOC440300, MARVELD3

Low expression (759):
LOC100132352, KAT2B, ZER1, DZIP3, LINC01023, WWC3, ATP8B3, NEDD4, FAM53A, LOC100506379, SEC14L1, SLU7, SRPK2, BCORL1, INPP5K, CREBRF, DNAJC4, BRD8, MOB1B, ING4, IFI6, LOC374443, GTPBP2, TBC1D1, IKBIP,
CPNE2, STAT2, PHF1, ZDHHC17, FER, PBX2, PAIP2, PRR4, ZBTB4, ATOSB, LOC100147773, FAM171B, TM4SF19, DERL2, PIANP, TWSG1, TCEAL1, DNMT3B, YIPF3, CDK17, USP5, MIR1915HG, NATD1, HPD, C1R,
B3GLCT, CROT, TXNDC15, H1-10-AS1, IK, AP1M1, YPEL5, GPR62, MRPL51, GPR155, HOMER2, FAM53C, FAM171A2, VPS18, PJA2, FAABTP, FGFR1OP2, FLJ37201, LINC02878, LOC100507656, NDUFA2, IL11RA, MIEF2, SEC62, DRC2,
TOR1A, GRIP1, CYLD, DNAJB5, TMEM256-PLSCR3, TRIM23, FAT2, SEPTIN6, ANKRD44, TCEAL3, DNAJC18, KATNAL1, GNAI2, MOSMO, KCNH3, LOC100289230, CALCOCO1, STON1, ZFYVE27, GNL1, TP53TG1, ATP6V1G2, TBC1D13, YIPF5, PRH1-PRR4,
CREBL2, TNXB, TRAPPC1, PDLIM7, CD2BP2, MAGED2, LOC100506713, MED22, SERINC1, TAS2R20, APOBEC3F, RUFY2, UBTD1, ODAD4, USP35, COMMD7, FAM228B, MCTP1, RHOBTB2, SCD5, PLA2G4C, THSD1, PHAX, IFT80, ETNK2,
MFAP3, HHAT, CDH4, TMUB2, MYL6B, LOC220729, CDK14, KIAA0513, FAM13B, ACTR1A, CLEC2D, POFUT2, TMEM167A, LOC100129361, MIR4690, ZCCHC24, CHRNB1, PRKAR1A, ORAI2, LOC100134091, PPM1H, GPR161, SNX10, NIN, PFDN1,
WBP1, ACYP2, TGFBR3L, GALT, CLCN4, ADAMTS6, HIF1AN, EMID1, FAF2, ZSWIM8, TMEM86A, TSPAN4, HEXIM2, RASSF5, FRG1BP, C1S, STON1-GTF2A1L, KCNJ5-AS1, NCKAP5L, ZBTB10, LOC646778, GRAMD1A, ASAP1, TNKS2, OGFRL1,
RECQL, BBS12, MIR3655, NPHP3-ACAD11, DYRK3, ZFTRAF1, GNRHR, KDM5A, GFER, CAND2, WDR26, FBXO38, RNF14, MAF1, IGDCC4, SHISA4, GPAA1, GNB5, RIN3, ZFC3H1, STX5, RNF167, PI4K2A, DBN1, CAMK1D,
UBFD1, COPZ2, AMOTL1, CHMP5, CREB3, SIX1, FXR1, MST1P2, GOLT1B, MRFAP1L1, TMEM175, IFIT2, LYSMD3, RFX5, ZNF319, LAMA2, SRA1, OSBPL6, VEGFB, ERGIC2, OLFML2A, OCIAD1, CFAP57, GPR137C, SNX2,
SENP5, LRRC8C, GGN, COPB2, GABARAPL1, KLHL9, DTNB, UBXN1, FNBP1, AFF4, CCR10, ATP6V1G1, LTBP2, ZNF547, ADAMTS7, RHNO1, ST6GALNAC6, C5orf15, WASH2P, ATP6V1H, FAM184B, OGFR, MGAT1, ALAD, BACH2,
CAPS2, ARHGEF17, NTAN1, TRAPPC2B, TPST1, MED7, RNASEK, MMP25, CFAP206, MIR3153, SYNGR1, KLHL5, GGCX, NEO1, CFAP184, CEP170, CHST12, PIP4P2, CFAP221, SMYD4, SLC35A5, MTCL2, COG1, HCST, SGSM2,
MIR4691, C17orf100, RASSF8, SNPH, FOCAD, UBE2L6, LEMD3, GNS, GOLGA6L5P, FAM168A, FBXW11, ATP10D, DYSF, PDGFC, DNMT3A, APBB3, MYEF2, FNIP1, CAPRIN2, MIR324, NPHP3, IL23A, RRAGD, RAB7A, FMO4,
MTRNR2L1, FBRS, FMNL3, SPAG7, ZNF362, NR3C1, ZSWIM8-AS1, VN1R1, ERLEC1, CYBC1, CHST7, CYB5D2, ATP6AP1L, FLYWCH2, TTC1, PIK3CA, RCBTB2, PBXIP1, GSDME, PXDC1, CCDC69, HCG27, RBM22, ARTN, LDB1,
SSC5D, LINC00674, KIF20A, ITGAM, GFM2, PTTG1, CPQ, CLEC4A, FLOT1, ZC3H3, SCNN1D, ANKRD33B, FGFR1, BTN2A2, LRSAM1, DCTN3, LOC100128164, CCDC81, RDX, CFAP53, QKI, SOAT1, CLCN7, NAP1L1, TAF7,
FBXL2, TBC1D15, TAS2R14, AQP6, TWF2, HOMER3, KRAS, GRIN3A, CCDC148, NDUFS4, SMAD5-AS1, GPSM1, PLSCR3, SLX4, PYGL, CCDC50, NDEL1, TGFB1, PPP2R5B, ARFGAP3, NR1H2, FMNL1, CETN3, GAMT, HIP1,
OBSCN, MRNIP, SPSB3, NDOR1, ANK1, SNX21, USP11, TBK1, ALOXE3, PLEKHA2, DCTN4, SAMD8, N4BP2, MALINC1, TBX1, PSMB7, FBXL5, DENND5A, ZNF384, LOC100130691, RGS19, ADCY5, RNF4, NDFIP1, UQCRBP1,
MYO5A, ERFE, MCL1, ATP6V1A, ACADVL, ZFYVE16, KDM3B, PLEKHG2, ABI2, UCK1, TSPAN9, OXTR, NIBAN1, FBXO10, GARIN1A, CLK4, SAXO6, RASA1, ATG12, ATP8B2, B4GALNT1, TRIM32, LITAF, SLC12A5, GABARAP,
THBS4, NCOA1, SEC24C, PRKAR2A-AS1, SMC5-DT, LOC100507156, PPOX, SHARPIN, GPR137B, TMEM9, MIR423, CCDC88A, ATF2, GDPD5, EXOC7, ELOVL5, THAP2, CDKL3, GBF1, PDE6G, CDK9, TNKS2-DT, PKD2L2, GTSE1, PKN1,
MAEA, CERS1, PAFAH1B1, PGM5P2, NFKB2, TRIM41, TOMM40L, PPP1R12A, NXN, SRP19, SUPT7L, GLIDR, SPACA6, USP22, CHIC1, PRH1, MINPP1, ZNF773, FOXO6, SLC39A13, MED21, CNOT2, CORIN, OAZ2, C11orf58,
SEC31B, ARL4D, NEBL, ZC3H7A, GNPTG, WNK1, PRICKLE1, RNF215, LOC100272217, COPG1, DNAJB14, SOCS3, FBXO43, RRAS2, HSPA13, ZBTB43, SPECC1, KIF20B, FGD1, UBE2W, TTC14, CLDND1, VEZT, HPS5, APLP1,
RNF181, TNFSF12, RNASEK-C17orf49, CC2D2A, PJA1, TMEM59L, LOC124685, TNRC6A, PIP5K1A, HARS1, HAUS3, LIMS2, ZNF385A, ZNF707, CDCP2, HERC6, VAMP1, FXR2, FRMD6, CCDC77, PHF20L1, UBE2B, ZBTB20, PHACTR1, FSIP1,
DBIL5P, BBX, COPB1, IFIT3, LRRC14, KIFC3, SF3B4, TBL1X, PLEKHF1, BOD1L1, DNAAF8, GID4, DND1, WDR55, GARRE1, FHL3, GOLGA2, FER1L5, MXD4, GLIPR1, NUCB2, WBP1L, ROBO1, CREB5, DZIP1L,
CD99L2, RSPRY1, APOL2, CRTC2, SNORD84, SUFU, CCDC136, ANXA5, CHST11, TVP23C, MLF2, ZKSCAN8P1, ARHGAP23, RAB24, UBLCP1, ZDHHC16, INPP5E, MRPL28, PARP6, MSH4, TIMP2, UBASH3B, PPP1R18, CEP19, NDUFB5,
PLEKHG4B, RBM4, ELP5, ZC2HC1A, GDF1, EPCIP-AS1, CDRT4, CHST14, TMEM40, UIMC1, ADAMTS4, GRK3, TPBG, FLYWCH1, WDR54, GRINA, ENTPD4, CSGALNACT2, RNF121, C5orf24, ZNF304, CYB5R1, ERO1B, C10orf88, WDR45,
ZFYVE1, DELE1, GLB1L, FBXL20, BBS10, KRR1, ABRAXAS2, CYBRD1, LMAN2, STAU2, AIP, ZMAT2, CCDC62, RFC1, AGPAT1, SLC37A2, LOC642852, FAM234B, SQSTM1, TCF7, ILK, BTRC, SERPINF1, ZACN, CDKN1B,
CAND1, RPA1, RBM12B, LARP6, RPL13P5, MEGF8, CLSTN3, SLC35A4, NRCAM, BAG6, GPR162, ELMO2, LRRC23, SAXO4, PCBP4, TTC28, KIF18A, GPS2, ATP2B4, SCUBE3, TM2D2, FZD4, COL9A2, OSBPL8, DLG4,
BRD3OS, AAMDC, ARL3, ZKSCAN3, ICAM1, FARP1, TSC1, SKIC2, TMCC2, LOC100130027, CSNK1D, RNF146, ADAMTSL4, NEAT1, TMED9, BLOC1S2, GBA1, SECISBP2L, RBM43, TJAP1, MCRIP1, RMP64, UBXN7, PDCL, PTTG1IP,
DLG5-AS1, SRGAP2, LOC100132731, COL11A2, ZNF76, RAB6B, GPNMB, AFAP1L1, ZNF500, ZNF34, PHF23, HDGFL3, TCTN1, PLXNB3, PALM2AKAP2, RHEBL1, MARK4, HSDL1, VPS39, TMEM256, DRAP1, CTIF, SELENOT, HCFC1R1, TLR9,
CUEDC1, NCAPD2, CEP112, CKAP2, SLFN5, PPP2CA, PSMB4, LOC100507554, LIN37, HIVEP3, WASHC3, SEMA6B, COLQ, LOC100506922, HIRIP3, MRFAP1, PLEKHH2, FERMT2, ZNF346, CNN1, ARHGEF4, BEX3, FGF7P3, CUEDC2, AP3S2,
GAPDH, BMAL1, SLC25A30, YBX3P1, KLHL10, ALDH5A1, TGOLN2, CRIPT, CSRP2, ZBED11, LATS2, TUT4, PURA, IL27RA, SIPA1, COL5A1, MAN1B1, IFT25, KCNMB4, SAR1A, PKN3, CLHC1, BCAS3, MYNN, PCNX1,
WBP2, TTC7B, ATN1, SNN, HAGH, BEND3P3, MC1R, TUBB6, XRCC1
